NXT2 (Homo sapiens): relations recorded in curated interaction databases

NXT2 interacts with AKR7L (BioGRID) [PMID 33961781]; APBB2 (IntAct) [PMID 32814053]; APP (BioGRID) [PMID 21832049]; ATP1A3 (BioGRID) [PMID 33961781]; CCDC102B (IntAct/BioGRID) [PMID 25416956]; CEP63 (IntAct/BioGRID) [PMID 25416956]; CSN1S1 (BioGRID) [PMID 33961781]; CUL5 (BioGRID) [PMID 33961781]; DDIT4L (IntAct/BioGRID) [PMID 32296183]; DNM2 (IntAct) [PMID 32814053]; ELAVL1 (BioGRID) [PMID 19322201]; GLE1 (BioGRID) [PMID 33961781]; GOLGA2 (IntAct/BioGRID) [PMID 25416956, 32296183]; GOLGA6L9 (IntAct/BioGRID) [PMID 32296183]; HDLBP (BioGRID) [PMID 36244648]; HNF4A (BIND) [PMID 14988562]; HTT (IntAct) [PMID 32814053]; IKZF3 (IntAct/BioGRID) [PMID 32296183]; INPP4A (IntAct/BioGRID) [PMID 28514442, 33961781]; KLHL13 (BioGRID) [PMID 33961781]; KLHL9 (BioGRID) [PMID 33961781]; LNX1 (IntAct/BioGRID) [PMID 25416956]; NUP214 (BioGRID) [PMID 33961781]; NXF1 (IntAct/BioGRID/HPRD) [PMID 11073998, 28514442, 33883167, 33961781, 35271311]; NXF2 (IntAct/BioGRID/HPRD) [PMID 11073998, 28514442, 32296183, 33961781].
NXT2 interacts with NXF2B (IntAct/BioGRID/HPRD) [PMID 11073998, 28514442, 32296183, 33961781]; NXF3 (IntAct/BioGRID/HPRD) [PMID 11073998, 16189514, 21516116, 25416956, 31515488, 32296183 and 1 more]; PKM (IntAct/BioGRID) [PMID 25416956]; PTAR1 (IntAct/BioGRID) [PMID 28514442, 33961781]; PTPN11 (IntAct/BioGRID) [PMID 28514442, 33961781]; PTPN3 (IntAct/BioGRID) [PMID 25416956]; RAF1 (BioGRID) [PMID 36244648]; RAN (BioGRID) [PMID 35271311]; RANBP2 (BioGRID) [PMID 35271311]; RANGAP1 (BioGRID) [PMID 35271311]; RASSF10 (IntAct/BioGRID) [PMID 32296183]; REL (IntAct/BioGRID) [PMID 25416956]; RGS8 (IntAct/BioGRID) [PMID 28514442, 33961781]; SMN1 (IntAct) [PMID 32814053]; SMN2 (IntAct) [PMID 32814053]; SORCS2 (BioGRID) [PMID 33961781]; SRPK1 (IntAct/BioGRID) [PMID 23602568]; SRPK2 (IntAct/BioGRID) [PMID 23602568]; SSBP3 (IntAct/BioGRID) [PMID 25416956, 32296183]; STAT3 (IntAct/BioGRID) [PMID 25814554]; TCF4 (IntAct/BioGRID) [PMID 32296183]; TRIM23 (IntAct/BioGRID) [PMID 25416956]; UBE2I (BioGRID) [PMID 35271311]; USP54 (IntAct/BioGRID) [PMID 25416956]; VWA8 (BioGRID) [PMID 35271311].
NXT2 interacts with ZNF655 (IntAct/BioGRID) [PMID 32296183].
NXT2 is in a complex with NXF1 (IntAct) [PMID 14681455]; NXF2 (IntAct) [PMID 14681455]; NXF2B (IntAct) [PMID 14681455]; NXF3 (IntAct) [PMID 14681455]; NXF5 (IntAct) [PMID 14681455].